Organism: Homo sapiens
Source: miEAA, miRTarBase mature

microRNAs (33):
hsa-let-7a-5p hsa-miR-1245a hsa-miR-1270 hsa-miR-1297 hsa-miR-139-5p hsa-miR-26a-5p hsa-miR-26b-5p hsa-miR-3121-3p hsa-miR-3614-3p hsa-miR-3618 hsa-miR-3667-3p hsa-miR-3976 hsa-miR-432-5p hsa-miR-4434 hsa-miR-4465 hsa-miR-4516 hsa-miR-452-3p hsa-miR-4531 hsa-miR-493-3p hsa-miR-505-3p hsa-miR-5193 hsa-miR-539-5p hsa-miR-5703 hsa-miR-582-5p hsa-miR-620
hsa-miR-6513-3p hsa-miR-660-3p hsa-miR-670-3p hsa-miR-6734-3p hsa-miR-6758-5p hsa-miR-6856-5p hsa-miR-8079 hsa-miR-92a-3p

microRNA set: PDE4DIP
